hsa-miR-3934
Homo sapiens, Harmonizome dataset TargetScan Predicted Conserved microRNA Targets

Link: http://www.targetscan.org/cgi-bin/targetscan/vert_70/targetscan.cgi?mirg=hsa-miR-3934
Set type: microRNA
Association: target gene-microRNA associations predicted using conserved miRNA seed sequences
Measurement: association by computational motif search

Genes (170):
TOPBP1, TAF4, CZIB, DENND5A, VAMP7, YY1, NRG2, FAIM2, AGER, SMPD3, TMEM52B, UBE2R2, IGF2BP2, SLC8A3, SURF4, ATP11AUN, PKIA, INO80, WNT10B, LRIT1, CD19, TBL2, SLC9A6, FBXL3, ZNF331,
RAB4B, MYH10, WWC3, TMEM203, STAG1, AEN, ALLC, KDM5C, KANSL1, ARID1A, DPYSL2, PTPRT, HIPK2, RBBP4, TXLNG, CSRP1, TMCC3, OST4, LRRC8C, ELFN2, MCRIP2, KCNA6, TKFC, PIK3IP1, ICAM2,
PGAP1, DAG1, INSYN2B, NDFIP1, MOBP, RCCD1, KCTD1, NCDN, BCL11A, AHNAK, GRB2, YAF2, BLTP3A, IRX5, WDR7, PALM2AKAP2, GALNT16, DACT3, NKAIN1, RAB33A, SERPINF2, FAM76A, PRDM5, SLC25A43, HNRNPA3,
HOGA1, SIK1, APBB2, MEGF11, MYNN, ACOT13, CREB1, UBAP2L, ENC1, AMOTL1, BRCA1, FGF14, DCC, GLS2, FRAS1, SLC25A35, ANKRD40, RIC3, MBD2, HVCN1, ANKRD6, GNAT1, SOX5, SIRPB2, SPATS2L,
AEBP2, QKI, ATF7, DCAF7, RPS6KA3, ZNF275, RBM4, YBX2, SLC16A2, SNRK, FXR1, ZBTB43, RNF157, SETD7, KIAA0040, ELAVL2, RASAL2, KCNC4, MAPK1, HR, LRRC8E, KCTD11, PLXNA2, PCBP2, COL23A1,
AGPS, GLG1, SMG1, DGKG, MBD1, MMP24, SYNGAP1, HDAC4, NCOA4, MARK2, DTNB, SSPN, VANGL1, TARDBP, BSN, RHOV, PEA15, UAP1L1, SLC8A1, GCSAM, POU2F1, HAPLN4, SGPL1, HEMK1, PPP1R9B,
TAOK1, SLC38A12, MAPK9, SYT7, UBTF, VSTM4, KREMEN1, UBN2, DHDDS, PEAK1, SETBP1, C1orf198, C22orf46P, FBXO33, KMT2D, MED1, BTBD9, TRABD2B, NFATC2IP, CLYBL
